GO term: single strand break repair
Species: Sus scrofa
Database: Gene Ontology annotations
Description: The repair of single strand breaks in DNA. Repair of such breaks is mediated by the same enzyme systems as are used in base excision repair.
Identifier: GO:0000012
Parent terms: is a DNA repair
Aspect: biological process
Evidence codes: IBA biological aspect of ancestor; IEA electronic annotation; ISS sequence or structural similarity

Genes annotated directly (3):
- APTX (aprataxin): involved in, IBA; IEA
- PNKP (polynucleotide kinase 3'-phosphatase): involved in, IBA
- TNP1 (transition protein 1): involved in, ISS; IEA

Genes annotated directly: involved in, IEA (8):
A0A5G2QS04 APLF ERCC8 LIG4 NEIL3 PARP1 TDP1 XRCC1
